Organism: Rattus norvegicus
Source: Rat Genome Database disease ontology annotations
Evidence codes: ISO sequence orthology

Genes annotated directly (1):
- Ngf (nerve growth factor): ISO PMID:23288991

Further genes annotated to more specific terms (205):
A2m, Abca4, Ace, Ace2, Acp1, Adipoq, Adm, Adrb3, Ager, Agt, Agtr1a, Akr1b1, Akt1, Ang, Angpt1, Angpt2, Aoc3, Apoa4, Apob, Apoc3, Apoe, Apoh, Aqp1, Aqp4, Atg7,
Bap1, Bcor, Bdkrb1, Bdnf, Becn1, Cald1, Calu, Capsl, Casp3, Casp9, Cat, Ccl2, Ccl5, Ccn1, Ccn2, Ccr5, Cd34, Cd59b, Cdh5, Cdkal1, Cfb, Cfh, Cldn1, Clu, Col4a4,
Col5a2, Col6a3, Coro1c, Crb1, Crb1<m1>, Crp, Ctc1, Ctnna1, Ctnnb1, Cx3cr1, Cxcl10, Cxcl12, Cyba, Cyp4v3, Dll4, Edn1, Egfr, Eln, Elovl4, Eng, Enpp2, Ep300, Epo, F13a1, F2,
F3, F5, F7, Fgf2, Flt1, Fuca1, Fzd4, Gad2, Gapdh, Gc, Ggt1, Gh1, Glo1, Glul, Gstm1, Gstt1, H19, Hes1, Hey2, Hfe, Hgf, Hif1a, Hmox1, Hras, Icam1,
Igf1, Igf1r, Igfbp7, Il10, Il18, Il1a, Il1b, Il6, Il6r, Ins2, Insr, Ireb2, Itga2, Itga4, Itgam, Itgb3, Jag1, Kcnj10, Kdm1a, Kdr, Keap1, Kif11, Lrp5, Lrrc32, Lta,
Map3k8, Mesp1, Mfn2, Mir126b, Mir17, Mir21, Mir23a, Mir29a, Mir320a, Mir423, Mir499a, Mir93, Mmp2, Mmp9, Mthfr, Mysm1, Ndp, Nfe2l2, Ngb, Nos1, Nos3, Notch1, Nppa, Npr3, Nr3c1,
Nrp1, Nutf2, Ocln, Pdgfb, Pdgfrb, Pf4, Pgf, Pik3cg, Plk4, Pon1, Pot1, Pparg, Ppargc1a, Proc, Prss23, Pten, Ptger4, Ptpn1, Rbp4, Rcbtb1, Retn, Rho, Robo1, RT1-Bb, RT1-CE13,
RT1-Db1, Serpina4, Serpine1, Serpinf1, Sgf29, Sirt1, Slit2, Sod1, Sod3, Srsf6, Stn1, Stra6, Tgfbr2, Thbs1, Thy1, Timm44, Tlr4, Tnf, Tspan12, Uts2, Vcam1, Vdr, Vegfa, Vegfb, Vps26a,
Vtn, Vwf, Wfs1, Xrcc1, Znf408

Disease: retinal vascular disease
Identifier: DOID:2462
Synonyms: retina circulation disorder
Parent terms: is a vascular disease; is a retinal disease
Child terms with annotated genes: exudative vitreoretinopathy (12); retinal vasculitis (7); retinal ischemia (8); retinal vascular occlusion (22); retinal telangiectasia (11); diabetic retinopathy (171); Retinal Arterial Macroaneurysm (1)
